# chitobiosyldiphosphodolichol beta-mannosyltransferase activity

Organism: Canis lupus familiaris
Source: Gene Ontology annotations
Aspect: molecular function
Evidence codes: IEA electronic annotation

Catalysis of the reaction: an N,N'-diacetylchitobiosyl-diphospho-di-trans,poly-cis-dolichol + GDP-alpha-D-mannose = a beta-D-Man-(1->4)-beta-D-GlcNAc-(1->4)-alpha-D-GlcNAc-diphospho-di-trans,poly-cis-dolichol + GDP + H+.

Genes annotated directly (1):
- ALG1 (ALG1 chitobiosyldiphosphodolichol beta-mannosyltransferase): enables, IEA

Identifier: GO:0004578
Parent terms: is a beta-1,4-mannosyltransferase activity; is a GlcNAc(2)-PP-Dol mannosyltransferase activity
